Organism: Homo sapiens
Source: ChEA3 tissue library, cervix
Content: genes co-expressed with the factor in samples of this tissue

Co-expressed genes (300):
ADAMTS18, PDE11A, TBR1, LLNLF-187D8.1, MSX1, CTD-3105H18.18, SLC26A4, PPIL6, LRRC4C, SERAC1, RPS3AP46, ZNF333, AC083899.1, SPATA4, AC091493.1, GCM1, AC008686.1, RPS2P45, SLC25A48, CTD-2062F14.2, EMCN, OPRK1, CDKL1, RP11-350G24.2, RPSAP6,
ZNF66, CELF5, CD3G, HTATSF1P1, FILIP1, ZNF483, GPM6B, UBTFL11, RP5-928E24.4, ELAVL3, GRIA4, DCLRE1C, DPP6, ZNF792, NIFKP4, ADRB1, ENPP1, GPR35, FOXJ1, CPEB1, MYO3B, PSG2, FAM234B, HABP2, CACNA1D,
RP11-788M5.3, RP11-638L3.4, DNAJB5P1, CT45A8, CT45A9, MYADML, RNF5P1, OR2A2, ZNF683, BCLAF1P2, KRT18P36, ATP5MC2P4, AMER3, ZNF385D, PPIAL4G, TRIM67, RP1-203P18.1, HMGN1P16, RP11-325O24.5, SIX3, ADAM5, CBX3P9, GAPDHP68, LRRC37A, PDILT,
MIR9-1HG, HMGB3P24, PPARA, RND2, NOVA1, CACNA1E, RP11-1021N1.1, LYPD4, IRX2, USF1, RP11-820K3.2, ARHGAP44, IL1RAPL1, KCNMB4, RP11-475E11.9, ZBTB20, ITGAD, ICA1L, USP27X, GDF5, GLRA1, DOK2, GLDN, GNRHR2P1, F8A2,
MTX1LP, ABC7-42418200C9.1, TPI1P1, PAK5, AC005086.2, FAM76A, GPLD1, ZNF284, TCEANC, ASPRV1, HMGN1P14, BTBD7P1, FAM124A, GNPTAB, FBXL17, FKBP9P1, PAX5, RP11-154D6.2, LRRC19, MS4A10, RPL7AP66, RP1-34L19.1, AC074141.3, LMO3, GNG3,
ANK3, SHROOM1, RP4-569D19.5, KLHDC1, SYCP3, KLK7, CTD-2521M24.13, FAM110D, POU2F3, RIPPLY3, SRGAP2B, AFMID, RP11-266L9.1, PIGX, CACNA1A, HNF1B, MEMO1, ANKRD13D, RP11-483G21.3, KLK2, ZSWIM1, FAM184B, GFAP, RAB12, CALHM1,
MIGA1, RHD, AC013470.6, AC004386.4, ITPRIPL1, KB-1980E6.2, SHANK1, FOXB1, ABC13-48559800H2.1, MED15P9, ANKS4B, BAG4, TSPOAP1, AC002310.17, SYCE1L, ASGR1, RP5-994D16.11, RP11-362F19.2, METTL16, SCUBE1, IPO8P1, NEUROD1, NKX3-1, EMX2, NUDT4B,
NUDT4P2, CTD-2165H16.3, NOVA2, GBP1P1, CEBPZOS, BROX, ZNF578, AC000367.1, RP11-451G4.2, ALG14, KCNT1, CCNDBP1, CDH7, CNR2, FOXP2, SLC60A2P1, RP11-628J14.1, RP11-345J4.3, CNDP1, KLHL30, CTC1, RND1, DAW1, MS4A4E, ATP8A2,
FGF8, RP11-349N19.2, SARDH, RP11-717K11.2, CT55, PER2, SLC22A2, SFI1, RP11-29H23.5, U2AF1L4, SUZ12P1, SHOX, TRIM72, RP11-288C17.1, DAPL1, MOGAT3, ZC2HC1C, CCL26, SLC35G5, FAM27E3, C9orf78, CELF4, COMP, KBTBD7, PPM1N,
PCNX2, PRR15L, EFR3B, ZNF514, ADCY9, ARIH1, SLC4A1, STK31, SCRG1, RP11-680E19.1, RP11-24B13.2, ZNF570, LIN52, ZNF688, CDH9, RSRC1, MDGA2, TPSB2, FAM117A, SLC2A4, DPF3, CD180, NTNG2, AC006509.7, MAST3,
RSPH10B2, SULT1A1, GDPGP1, MIXL1, PMF1-BGLAP, ELAPOR1, SLC15A1, OR8B7P, LRRC74B, CFAP157, RIMKLBP1, PPIE, SPMIP5, FAM149A, POPDC2, RNF122, MUC17, RSPH10B, BTN3A2, KLHL34, AICDA, SLC36A3, ZSCAN4, RBFOX3, MMACHC,
RP11-484L7.1, ADCYAP1R1, CTNNA2, RP11-354K4.1, WBP2NL, CCNC, NEDD9, ERBB3, SLC41A2, SLITRK1, CNKSR2, ZNF75A, IL12RB1, AGBL2, CNGB1, PCDHGB6, ZNF610, ZNF285, PARD6B, IBA57, DNAAF19, C16orf54, DLX6, B3GNT7, ADH6

Transcription factor: ZNF286B (zinc finger protein 286B (pseudogene))
